Organism: Rattus norvegicus
Source: Gene Ontology annotations
Aspect: biological process
Evidence codes: IBA biological aspect of ancestor; IEA electronic annotation; ISO sequence orthology

Genes annotated directly (1):
- Rcc2 (regulator of chromosome condensation 2): involved in, IBA; IEA; ISO

GO term: chromosome passenger complex localization to kinetochore
A cellular protein complex localization that acts on a chromosome passenger complex; as a result, the complex is transported to, or maintained in, a specific location at the kinetochore. A chromosome passenger complex is a protein complex that contains the BIR-domain-containing protein Survivin, Aurora B kinase, INCENP and Borealin, and coordinates various events based on its location to different structures during the course of mitosis.
Identifier: GO:0072356
Synonyms: chromosomal passenger complex localization to kinetochore; CPC complex localization to kinetochore; CPC localization to kinetochore
Parent terms: is a protein-containing complex localization; is a protein localization to kinetochore
